Organism: Homo sapiens
Source: ChEA3 tissue library, pancreas
Content: genes co-expressed with the factor in samples of this tissue

Co-expressed genes (300):
ZNF136, PRXL2C, ZNF483, USP16, HAPSTR1, SDE2, ZNF555, FAM204A, ZNF451, LIN7C, ICA1L, TULP4, PALS2, PRMT9, ZNF557, RO60, ZNF639, DNAL1, PTBP2, RAB33B, PPP1R2, SEC22C, ZNF548, EML5, SAR1B,
ZFAND4, ARHGAP5, RGS22, FAM169A, LRRC49, SPATA7, RPP14, FAM171B, ZNF329, ZNF35, ZNF543, RUFY3, UBE3A, ULK4, FBXO36, KLHL11, ZNF778, GNPDA2, POLK, ZNF460, LCORL, ZNF418, ELF2, ANGEL2, ZNF625,
CEP97, RGPD6, RBSN, ZNF264, SAMD8, THAP5, ZZZ3, FNIP1, ZNF776, COQ10B, STXBP5L, ZNF813, RIMS2, EPC1, CEP85L, RAB21, ZNF583, DNAJB14, ZNF268, GRM8, ZFP30, CTD-2554C21.2, MYNN, RAB39A, BLTP3B,
DNAJC24, PCDH17, EVI5, MCPH1, ZDBF2, GDAP2, DYNLT3, DYRK1A, ZNF484, SENP5, PPHLN1, MSANTD4, RASGEF1B, PHLPP2, UBE2W, EML6, SNTG1, R3HCC1L, NIM1K, TSNAX, KCTD18, RGPD8, LCA5L, ZNF100, RCHY1,
ZNF876P, ZNF644, ZBTB10, NDUFAF5, YAF2, METTL6, ZNF527, RNF180, ZNF24, CYLD, HSF2, RAB30, ABHD18, PITHD1, BIRC6, ANKS1B, ZNF439, AKAP6, WDR20, EPM2A, ZNF624, SNIP1, HFM1, ZNF441, EAF1,
DOP1A, ZMYM6, HAUS3, ZNF805, AGBL4, SNTG2, MAGI2, GPALPP1, EXOC8, VDAC1P8, ZNF554, CGRRF1, FOXP2, THAP9, DCAF16, PLEKHA3, SGK3, CCNC, ZNF573, GC, PDE4D, GPATCH2L, ZNG1C, TRIM23, LARP1B,
SLC7A14, IFT57, ZNF419, ZNF23, USP45, ZYG11B, ZNF420, TOGARAM1, CLCC1, CPEB3, ZNF25, SMU1, GRIK2, ZNF407, C9orf72, ANKRD36BP2, ZNF529, ZNF433, MTPAP, HSPA13, CAPN7, RGS17, TTBK2, SLC25A51, VPS13C,
ZNF709, LRP2BP, FBXO33, THUMPD3, NPAS3, INIP, SLC71A1, ZNF844, PNPLA8, IFT88, ZNF568, PIAS2, GPBP1, ANKRD49, RIMBP3C, ZNF559, CDS2, FAM135A, ZNF140, PPP4R2, ZNF525, ZNF717, ZNF669, ARPP19, ZNF10,
SCG5, KLHL15, PRLHR, HSPA4L, ZNF430, BLOC1S2, RADX, RSBN1, WNK3, CTDSPL2, ERCC4, FGF12, BCLAF1, LLNLF-187D8.1, ZNF490, MOAP1, RLF, RPS6KA6, BBIP1, IRAK1BP1, HERC1, NRXN1, KAT7, ZNF304, CLGN,
SGTB, SNX13, DYNC2LI1, ZNF134, TMEM170B, SYT14, FAM135B, SP4, LZTFL1, TMEM65, FBXO30, MIGA1, MEIOC, KIF3A, PHF3, HAUS2, TMF1, ZNF254, BTBD8, UFM1, MAP3K4, TENT5A, VMA21, SENP6, MATR3,
STEEP1, IBTK, C1GALT1, SAR1A, LRRC37B, METTL25, CCDC62, DMXL1, ZNF468, AL022397.1, ZNF426, SBNO1, ADGRV1, DUSP19, DNAH14, ACAP2, PEX2, NXPE3, ZNF510, MIER3, ZNF442, XRN1, RANBP6, BRWD1, RBM11,
ANAPC10, MCM9, ZNF14, NLGN1, TADA1, FLVCR1, EYS, TMEM132D, METTL14, UBE3D, STX12, RP1-131F15.2, ZNF660, HACE1, FAM13C, PARGP1, ETFDH, ZDHHC15, ACSL6, FFAR2, BAG5, TUBGCP5, MAP3K2, ZNF277, SMIM12

Transcription factor: ZNF570 (zinc finger protein 570)
